PMC9219592-NIHMS1812254-supplement-5.xlsx-Table S4B GABA ERG enhancers-Unnamed 4 ERG
Homo sapiens, Enrichr library Rummagene transcription factors

Study: PMC9219592
Set type: gene sets mined from supplementary tables of open-access papers
Resource: https://rummagene.com/

Genes (13):
- EGR3 (early growth response 3)
- TIPARP (TCDD inducible poly(ADP-ribose) polymerase)
- EIF4A3 (eukaryotic translation initiation factor 4A3)
- NR4A1 (nuclear receptor subfamily 4 group A member 1)
- JUNB (JunB proto-oncogene, AP-1 transcription factor subunit)
- CLK1 (CDC like kinase 1)
- NR4A2 (nuclear receptor subfamily 4 group A member 2)
- MCL1 (MCL1 apoptosis regulator, BCL2 family member)
- GADD45G (growth arrest and DNA damage inducible gamma)
- ZC3H12C (zinc finger CCCH-type containing 12C)
- ATG101 (autophagy related 101)
- FOS (Fos proto-oncogene, AP-1 transcription factor subunit)
- ATF3 (activating transcription factor 3)
